Organism: Mus musculus
Source: Enrichr library MGI Mammalian Phenotype 2017
Set type: genes associated with a phenotype

Genes (10):
- Akap12 (A kinase anchor protein 12)
- Col1a1 (collagen, type I, alpha 1)
- Dnajc6 (DnaJ heat shock protein family (Hsp40) member C6)
- Fshr (follicle stimulating hormone receptor)
- Ghr (growth hormone receptor)
- Gnrh1 (gonadotropin releasing hormone 1)
- Kit (Kit proto-oncogene receptor tyrosine kinase)
- Lpin1 (lipin 1)
- Nos3 (nitric oxide synthase 3, endothelial cell)
- Ube2q1 (ubiquitin-conjugating enzyme E2Q family member 1)

Gene list: MP:0008976 delayed female fertility
